Organism: Mus musculus
Source: singleCellBase
Tissue: Epithelium

Markers, PMID 33378681 (3):
- Notch3 (notch 3)
- Des (desmin)
- Rgs5 (regulator of G-protein signaling 5)

Cell type: Pericytes, Epithelium
Papers: Aging-Associated Alterations in Mammary Epithelia and Stroma Revealed by Single-Cell RNA Sequencing
